autosomal recessive limb-girdle muscular dystrophy
Drosophila melanogaster, Alliance of Genome Resources disease annotations

A limb-girdle muscular dystrophy has material basis in autosomal recessive inheritance.

Identifier: DOID:0110274
Synonyms: recessive limb-girdle muscular dystrophy
Parent terms: is a autosomal recessive disease; is a limb-girdle muscular dystrophy
Child terms with annotated genes: autosomal recessive limb-girdle muscular dystrophy type 28 (1); autosomal recessive limb-girdle muscular dystrophy type 26 (1); autosomal recessive limb-girdle muscular dystrophy type 23 (1); autosomal recessive limb-girdle muscular dystrophy type 27 (1); autosomal recessive limb-girdle muscular dystrophy type 29 (1); myofibrillar myopathy 1 (1); autosomal recessive limb-girdle muscular dystrophy type 2Z (2); autosomal recessive limb-girdle muscular dystrophy type 2A (2); autosomal recessive limb-girdle muscular dystrophy type 2B (2); autosomal recessive limb-girdle muscular dystrophy type 2C (1); autosomal recessive limb-girdle muscular dystrophy type 2D (2); autosomal recessive limb-girdle muscular dystrophy type 2E (1); autosomal recessive limb-girdle muscular dystrophy type 2F (1); autosomal recessive limb-girdle muscular dystrophy type 2H (1); autosomal recessive limb-girdle muscular dystrophy type 2J (1); autosomal recessive limb-girdle muscular dystrophy type 2L (1); autosomal recessive limb-girdle muscular dystrophy type 2S (1); autosomal recessive limb-girdle muscular dystrophy type 2W (1); autosomal recessive limb-girdle muscular dystrophy type 2Y (1); autosomal recessive limb-girdle muscular dystrophy type 2X (1); autosomal recessive limb-girdle muscular dystrophy type 2P (1); autosomal recessive limb-girdle muscular dystrophy type 2T (1); autosomal recessive limb-girdle muscular dystrophy type 2K (1); autosomal recessive limb-girdle muscular dystrophy type 2N (1); autosomal recessive limb-girdle muscular dystrophy type 2I (1); muscular dystrophy-dystroglycanopathy type B14 (1)
Evidence codes: IEA electronic annotation

Associated genes (5):
- CG31139 (uncharacterized protein): implicated via orthology, IEA based on POGLUT1 (Hsa)
- rumi (rumi): implicated, CEA (rumi<79>|PBac{UAS-hPOGLUT1<D233E>.FLAG}unspecified) PMID:31897643; CEA (rumi<79>) PMID:27807076; CEA (rumi<79>|PBac{UAS-hPOGLUT1<Y57C>.FLAG}unspecified) PMID:31897643; 3 more | implicated via orthology, IEA based on POGLUT1 (Hsa)
- Snup (Snurportin): implicated, CEA (P{GD10847}unspecified) PMID:38366623
- tn (thin): implicated, CEA (P{UAS-tn.ΔRING}unspecified) PMID:33296226; CEA (tn<ΔA>) PMID:33296226; CEA (P{GD8908}unspecified) PMID:33296226; 1 more
- tw (twisted): implicated via orthology, IEA based on POMT2 (Hsa)

Further genes annotated to more specific terms (21):
- Scgalpha (Sarcoglycan alpha)
- TORIP (Torsin interacting protein)
- bves (bves)
- gry (gryzun)
- CG15651 (uncharacterized protein)
- Gmppb (GDP-mannose pyrophosphorylase B)
- mfr (misfire)
- Ser (Serrate)
- Dg (Dystroglycan)
- CG6938 (uncharacterized protein)
- rt (rotated abdomen)
- Hr96 (Hormone receptor-like in 96)
- CalpA (Calpain-A)
- stck (steamer duck)
- CalpB (Calpain-B)
- bt (bent)
- Hmgcr (HMG Coenzyme A reductase)
- Scgdelta (Sarcoglycan delta)
- Zasp52 (Z band alternatively spliced PDZ-motif protein 52)
- Scgbeta (Sarcoglycan beta)
- wb (wing blister)
